# regulation of CAMKK-AMPK signaling cascade

Organism: Macaca mulatta
Source: Gene Ontology annotations
Aspect: biological process
Evidence codes: IBA biological aspect of ancestor; IEA electronic annotation

Any process that modulates the frequency, rate or extent of CAMKK-AMPK signaling cascade.

Genes annotated directly (2):
- LRRK2 (leucine rich repeat kinase 2): involved in, IEA
- HTT (huntingtin): involved in, IBA; IEA

Further genes annotated to more specific terms (2):
- TREM2 (triggering receptor expressed on myeloid cells 2)
- PCP4 (Purkinje cell protein 4)

Identifier: GO:1905289
Parent terms: is a regulation of calcium-mediated signaling
Regulates: regulates CAMKK-AMPK signaling cascade
Child terms with annotated genes: positive regulation of CAMKK-AMPK signaling cascade (3)
